Organism: Macaca mulatta
Source: Gene Ontology annotations
Aspect: molecular function
Evidence codes: IBA biological aspect of ancestor; IEA electronic annotation

Genes annotated directly (7):
- ADPRM: enables, IBA; IEA
- JAG2 (jagged canonical Notch ligand 2): enables, IEA
- NUDT14 (nudix hydrolase 14): enables, IEA
- NUDT5 (nudix hydrolase 5): enables, IEA; IBA
- NUDT6 (nudix hydrolase 6): enables, IBA
- NUDT9 (nudix hydrolase 9): enables, IEA; IBA
- TRPM2 (transient receptor potential cation channel subfamily M member 2): enables, IEA

GO term: ADP-ribose diphosphatase activity
Catalysis of the reaction: ADP-ribose + H2O = AMP + D-ribose 5-phosphate.
Identifier: GO:0047631
Synonyms: adenosine diphosphoribose pyrophosphatase activity; ADPR-PPase activity
Parent terms: is a pyrophosphatase activity
